Organism: Dictyostelium discoideum
Source: Gene Ontology annotations
Aspect: molecular function
Evidence codes: IBA biological aspect of ancestor

Genes annotated directly (3):
- DDB_G0289557 (hypothetical protein): enables, IBA
- DDB_G0292290 (hypothetical protein): enables, IBA
- senp8 (sentrin-specific protease 8): enables, IBA

GO term: deSUMOylase activity
An thiol-dependent isopeptidase activity that cleaves SUMO from a target protein to which it is conjugated.
Identifier: GO:0016929
Synonyms: SUMO-specific isopeptidase activity; SUMO-specific protease activity
Parent terms: is a cysteine-type peptidase activity; is a ubiquitin-like protein peptidase activity
